# negative regulation of low-density lipoprotein receptor activity (GO:1905598)

Organism: Homo sapiens
Source: miEAA, GO Annotations indirect mature

microRNAs (210):
hsa-let-7a-2-3p, hsa-let-7a-5p, hsa-let-7c-5p, hsa-let-7d-5p, hsa-let-7g-3p, hsa-miR-101-3p, hsa-miR-106a-5p, hsa-miR-106b-5p, hsa-miR-1182, hsa-miR-1208, hsa-miR-1229-5p, hsa-miR-1238-3p, hsa-miR-124-3p, hsa-miR-1249-5p, hsa-miR-1260b, hsa-miR-1273h-5p, hsa-miR-1276, hsa-miR-1295b-5p, hsa-miR-1303, hsa-miR-1304-3p, hsa-miR-130a-3p, hsa-miR-1343-5p, hsa-miR-142-3p, hsa-miR-144-3p, hsa-miR-149-3p,
hsa-miR-155-5p, hsa-miR-15a-5p, hsa-miR-15b-5p, hsa-miR-16-5p, hsa-miR-17-3p, hsa-miR-17-5p, hsa-miR-183-5p, hsa-miR-190a-3p, hsa-miR-1912-3p, hsa-miR-1915-3p, hsa-miR-192-5p, hsa-miR-193a-5p, hsa-miR-195-5p, hsa-miR-196a-5p, hsa-miR-197-5p, hsa-miR-19b-3p, hsa-miR-204-5p, hsa-miR-20a-5p, hsa-miR-214-5p, hsa-miR-215-5p, hsa-miR-218-1-3p, hsa-miR-218-5p, hsa-miR-222-3p, hsa-miR-224-3p, hsa-miR-24-3p,
hsa-miR-297, hsa-miR-298, hsa-miR-302b-5p, hsa-miR-302d-5p, hsa-miR-30a-5p, hsa-miR-30b-3p, hsa-miR-30c-1-3p, hsa-miR-30c-2-3p, hsa-miR-30c-5p, hsa-miR-3120-3p, hsa-miR-3122, hsa-miR-3126-5p, hsa-miR-3132, hsa-miR-3150a-3p, hsa-miR-3165, hsa-miR-3174, hsa-miR-3175, hsa-miR-32-5p, hsa-miR-320a-3p, hsa-miR-320b, hsa-miR-320c, hsa-miR-320d, hsa-miR-320e, hsa-miR-328-3p, hsa-miR-335-5p,
hsa-miR-338-3p, hsa-miR-34a-5p, hsa-miR-34c-5p, hsa-miR-3606-5p, hsa-miR-3612, hsa-miR-3620-3p, hsa-miR-363-5p, hsa-miR-3646, hsa-miR-3662, hsa-miR-367-5p, hsa-miR-3672, hsa-miR-3688-3p, hsa-miR-3689a-3p, hsa-miR-3689b-3p, hsa-miR-3689c, hsa-miR-374c-5p, hsa-miR-383-3p, hsa-miR-3908, hsa-miR-3913-5p, hsa-miR-3924, hsa-miR-3976, hsa-miR-423-3p, hsa-miR-424-3p, hsa-miR-424-5p, hsa-miR-4284,
hsa-miR-4311, hsa-miR-4423-5p, hsa-miR-4429, hsa-miR-4446-3p, hsa-miR-4484, hsa-miR-4495, hsa-miR-449a, hsa-miR-449b-5p, hsa-miR-450a-1-3p, hsa-miR-455-3p, hsa-miR-4644, hsa-miR-4656, hsa-miR-4667-5p, hsa-miR-4695-5p, hsa-miR-4698, hsa-miR-4700-5p, hsa-miR-4709-3p, hsa-miR-4721, hsa-miR-4722-5p, hsa-miR-4728-5p, hsa-miR-4768-3p, hsa-miR-4786-5p, hsa-miR-4802-5p, hsa-miR-483-5p, hsa-miR-484,
hsa-miR-485-5p, hsa-miR-486-3p, hsa-miR-490-5p, hsa-miR-497-5p, hsa-miR-5000-5p, hsa-miR-500a-5p, hsa-miR-500b-3p, hsa-miR-5011-5p, hsa-miR-5093, hsa-miR-520c-3p, hsa-miR-522-3p, hsa-miR-532-3p, hsa-miR-545-5p, hsa-miR-548a-3p, hsa-miR-548ad-3p, hsa-miR-548ar-3p, hsa-miR-548az-3p, hsa-miR-548c-3p, hsa-miR-548e-3p, hsa-miR-548f-3p, hsa-miR-551b-5p, hsa-miR-5582-3p, hsa-miR-5584-5p, hsa-miR-5586-3p, hsa-miR-562,
hsa-miR-567, hsa-miR-5693, hsa-miR-5696, hsa-miR-579-3p, hsa-miR-583, hsa-miR-6073, hsa-miR-6089, hsa-miR-650, hsa-miR-6501-5p, hsa-miR-6502-3p, hsa-miR-6504-3p, hsa-miR-6513-5p, hsa-miR-6514-3p, hsa-miR-6515-5p, hsa-miR-655-3p, hsa-miR-664b-3p, hsa-miR-670-3p, hsa-miR-6721-5p, hsa-miR-6745, hsa-miR-6758-5p, hsa-miR-6760-3p, hsa-miR-6761-5p, hsa-miR-6763-5p, hsa-miR-6764-5p, hsa-miR-6779-5p,
hsa-miR-6780a-3p, hsa-miR-6780a-5p, hsa-miR-6785-5p, hsa-miR-6788-5p, hsa-miR-6797-5p, hsa-miR-6799-5p, hsa-miR-6811-3p, hsa-miR-6825-5p, hsa-miR-6838-5p, hsa-miR-6852-5p, hsa-miR-6856-5p, hsa-miR-6864-3p, hsa-miR-6864-5p, hsa-miR-6873-5p, hsa-miR-6875-5p, hsa-miR-6881-3p, hsa-miR-6882-5p, hsa-miR-6883-5p, hsa-miR-7106-5p, hsa-miR-7107-5p, hsa-miR-7111-3p, hsa-miR-7112-5p, hsa-miR-744-3p, hsa-miR-759, hsa-miR-765,
hsa-miR-7845-5p, hsa-miR-7851-3p, hsa-miR-7977, hsa-miR-8089, hsa-miR-887-5p, hsa-miR-92b-3p, hsa-miR-935, hsa-miR-939-5p, hsa-miR-944, hsa-miR-98-5p
